Type A intercalated cell, Kidney
Homo sapiens, CellMarker 2.0

Cell Ontology: CL:0005011
Papers: Multiplexed droplet single-cell sequencing (Mux-Seq) of normal and transplant kidney. American journal of transplantation : official journal of the American Society of 2021 (PMID 34687145)
Tissue: Kidney
Condition: normal

Marker genes (2):
- AQP6 (aquaporin 6): experiment (PMID 34687145)
- SLC4A1 (solute carrier family 4 member 1 (Diego blood group)): experiment (PMID 34687145)
